Organism: Rattus norvegicus
Source: Rat Genome Database disease ontology annotations
Evidence codes: ISO sequence orthology

Genes annotated directly (1):
- Hfm1 (helicase for meiosis 1): ISO from OMIM; ISO from ClinVar PMID:25741868

Disease: primary ovarian insufficiency 9
A primary ovarian insufficiency that has material basis in compound heterozygous mutation in the HFM1 gene on chromosome 1p22.
Identifier: DOID:0080866
Synonyms: HFM1-RELATED CONDITION; POF9; premature ovarian failure 9
Parent terms: is a autosomal recessive disease; is a primary ovarian insufficiency
